ESRRB (estrogen related receptor beta)
Homo sapiens, ChEA3 tissue library, osteoblast

Content: genes co-expressed with the factor in samples of this tissue

Co-expressed genes (300):
SEMA6B, TUBA3C, GAGE12E, AC243687.1, ARHGAP11B, DPYSL5, ANP32E, ERBB3, KCNJ11, ARHGAP11A, UNC45B, GGA2, CYP4F3, KCNJ6, RBM17, SSX2B, DDX46, NET1, RAB11FIP4, MYH14, FREM2, DHRS2, CHAF1A, CECR2, TNNT1,
UPF3B, GRAP2, GXYLT1, HNRNPA3, CREB3L3, MYEF2, UGT2B4, RPS6KA5, OTX2, CACNG8, TAF3, CNGA2, IGKV4-1, RP11-167P22.5, RP11-234B24.5, RP11-98L5.4, SLC25A1P3, PNN, HTR3E, IGLL1, BCL6B, TMEM40, OR1X1P, ARHGAP45, C1orf115,
NSG1, HIRIP3, ADGRV1, NASP, BTNL9, PSMC3IP, HLA-V, IGHG1, WDR43, DNAJC7, MGAM2, NAP1L1, LGALS9C, RASSF3, ZNF326, IFT54, HNRNPH3, TRIM72, HMGB2, NECTIN4-AS1, ESF1, NDRG2, FAM153A, ASPHD1, PALM3,
CDH12, PABIR3, CABP4, EIF4E1B, HAUS6, HES6, GPATCH4, TPH1, IGHVII-30-43, GAGE2E, C22orf46P, GDF11, ANP32A, MYOZ3, KSR2, NPM1, RP11-814E24.1, IK, NFKBIB, MTCYBP15, CA11, ALDH1L1, ZNF354B, RNF157, CENPI,
EPB41L4A, FRMPD1, PRSS27, CENPV, CENPH, CCDC150, MYH16, TAF15, CCDC141, DUX4L19, SLC9A4, SKA2, FUT1, CCL5, ZSWIM9, USP49, METAP2, CDHR4, HTATSF1, CEACAM22P, FOXA2, RP11-566K19.12, NSRP1, AL354828.2, SLC5A5,
MYT1L, CTB-159G17.3, UTP11, NUDT16, RP11-2I17.1, SYP, POU2AF1, RP11-467J12.4, TCEANC2, GAGE2A, DSCAML1, USHBP1, MORN3, MPPED1, RCSD1, ZNF707, VSIG1, CENPB, TUBD1, FAM74A4, GNG4, XKR9, ACSL6, CWC27, STAP2,
GSG1L, RHBG, PLEKHA4, DNAAF1, HINT3, CCDC25, SLC32A1, XKR4, TSR2, LCN8, CDK11B, CEACAM1, PSMG4, DNTTIP2, ORC6, CCDC34, HMCN2, MIIP, C10orf67, GPR82, MEFV, TSR1, LAIR1, MAS1, CENPL,
HMGN5, RASGRP3, CA14, MRPL42, CCL14, PAIP2B, AC073657.1, TCEAL2, NUDCD2, SNF8, GOT1L1, OR10G3, H2BC26, TROAP, ARHGEF39, RP11-296L22.7, OR4C3, WDR74, RP11-231P20.2, SIGLEC10, MAP3K15, RP11-483E23.2, ZC3H8, RAD51C, TLX3,
AC007347.1, PYHIN1, DEK, AC110926.4, ZNF157, COX6B2, EMC3-AS1, ZSCAN5A, MFAP1, KCNC1, ADIPOQ, CEBPZ, AMBN, ARL5C, DCX, RNF20, GUCY2EP, LCN10, KIAA1958, TMBIM7P, ROPN1B, CACNA1S, CENPA, SNX8, SLC16A10,
CSF2RA, CTB-134H23.3, SNRPF, PCDH11Y, SET, FXYD2, CHCHD7, HYAL4, RYR1, MROH5, CASP16P, CUX2, NDUFAF6, POLR3G, TBC1D3P7, SNRPD1, RNFT2, GEMIN6, EIF5B, LAS1L, P2RX5-TAX1BP3, REXO1L12P, C17orf75, COQ10A, MAGEB1,
SPACA6, CD33, GPS2, DAND5, ANTXRLP1, KLC3, STUM, PSMA4, FBXW4, SVOPL, ZNF101, CNBP, SLC34A1, CYTH4, CFAP92, TLCD3B, AC144838.2, OR4K3, OR5D3, RP11-261B23.2, RP11-361M10.4, TRIM53BP, ST8SIA5, SLC11A1, RPUSD4,
FBXO48, MUC2, SPC25, YES1, TIPE1, BTBD17, ANP32B, SBK1, C1orf210, HAP1, MEIOC, IGLL5, LDHBP1, NOP58, CACNA1F, MRGBP, IGDCC3, TRAK2, TMEM145, KBTBD12, SCN4A, SPATA21, HRAS, PRB1, TCF23
